Pathway: Lepirudin Action Pathway
Species: Mus musculus
Database: SMPDB, Enrichment Map gene sets
Identifier: SMP0000278
Note: members projected from human orthologs

Genes (20):
Col1a1 F10 F11 F12 F13a1 F13b F2 F3 F5 F7 F8 F9 Fga Fgb Fgg Ggcx Klkb1 Plat Plg Vkorc1
